Gorilla gorilla gorilla: curated Gene Ontology annotations (part 3 of 5)
Source: UniProt-GOA
Evidence codes: EXP inferred from experiment; IDA direct assay; IKR key residues; ISS sequence or structural similarity

DNA geometric change (biological process, GO:0032392)
- HMGB3: involved in, ISS
- HMGB2: involved in, ISS

DNA repair (biological process, GO:0006281)
- APEX1: involved in, ISS

DNA topological change (biological process, GO:0006265)
- HMGB2: involved in, ISS

ERK1 and ERK2 cascade (biological process, GO:0070371)
- CTSH: involved in, ISS

Fc receptor mediated inhibitory signaling pathway (biological process, GO:0002774)
- G3QW36: involved in, ISS

G protein-coupled acetylcholine receptor signaling pathway (biological process, GO:0007213)
- CHRM1 (Muscarinic acetylcholine receptor): involved in, ISS (occurs in pinealocyte)
- CHRM3: involved in, ISS

G protein-coupled receptor signaling pathway (biological process, GO:0007186)
- F2R: involved in, ISS
- FSHB: involved in, ISS
- G3QNC0: NOT involved in, IKR PMID:8910290
- HRH1: involved in, ISS
- AKR1C3: involved in, ISS

GABA catabolic process (biological process, GO:0009450)
- ALDH5A1: involved in, ISS

N-terminal protein amino acid acetylation (biological process, GO:0006474)
- AANAT: involved in, ISS

Rac protein signal transduction (biological process, GO:0016601)
- AIF1: involved in, ISS

Rho protein signal transduction (biological process, GO:0007266)
- ADGRG1: involved in, ISS

Rho-activating G protein-coupled receptor signaling pathway (biological process, GO:0160221)
- ADGRG1: involved in, ISS

SMAD protein signal transduction (biological process, GO:0060395)
- MAGI2: involved in, ISS

T cell activation involved in immune response (biological process, GO:0002286)
- F2RL1: involved in, ISS

T cell chemotaxis (biological process, GO:0010818)
- CCL3: involved in, ISS

T cell costimulation (biological process, GO:0031295)
- G3QPM5: involved in, ISS
- CAV1: involved in, ISS

T cell differentiation (biological process, GO:0030217)
- LEP: involved in, ISS

T cell differentiation in thymus (biological process, GO:0033077)
- FADD: involved in, ISS
- RIPK3: involved in, ISS

T cell homeostasis (biological process, GO:0043029)
- FADD: involved in, ISS
- RIPK3: involved in, ISS

T cell mediated cytotoxicity (biological process, GO:0001913)
- CTSH: involved in, ISS

T cell proliferation involved in immune response (biological process, GO:0002309)
- G3QW36: involved in, ISS

[2Fe-2S] cluster assembly (biological process, GO:0044571)
- NDUFAB1: involved in, ISS

absorption of visible light (biological process, GO:0016038)
- RHO (Rhodopsin): involved in, ISS

acetyl-CoA catabolic process (biological process, GO:0046356)
- NUDT7: involved in, ISS

actin filament bundle assembly (biological process, GO:0051017)
- AIF1: involved in, ISS

actin filament capping (biological process, GO:0051693)
- GSN: involved in, ISS

actin filament polymerization (biological process, GO:0030041)
- GSN: involved in, ISS
- ANG: involved in, ISS
- AIF1: involved in, ISS

actin filament severing (biological process, GO:0051014)
- GSN: involved in, ISS

activation of innate immune response (biological process, GO:0002218)
- TRIM5: involved in, ISS
- PQBP1: involved in, ISS

activation of plasma proteins involved in acute inflammatory response (biological process, GO:0002541)
- F3: involved in, ISS

activation of protein kinase B activity (biological process, GO:0032148)
- PPIA: involved in, ISS

activation of protein kinase C activity (biological process, GO:1990051)
- LEP: involved in, ISS

activin receptor signaling pathway (biological process, GO:0032924)
- TGFBR1: involved in, ISS

adenosine metabolic process (biological process, GO:0046085)
- ACP3: involved in, ISS

adenylate cyclase-inhibiting G protein-coupled receptor signaling pathway (biological process, GO:0007193)
- MRGPRX2: involved in, ISS

adenylate cyclase-inhibiting serotonin receptor signaling pathway (biological process, GO:0007198)
- HTR1B: involved in, ISS
- HTR1A: involved in, ISS

adenylate cyclase-modulating G protein-coupled receptor signaling pathway (biological process, GO:0007188)
- PTGER4: involved in, ISS

alternative mRNA splicing, via spliceosome (biological process, GO:0000380)
- PQBP1: involved in, ISS

ammonium transmembrane transport (biological process, GO:0072488)
- RHBG: involved in, ISS

amyloid fibril formation (biological process, GO:1990000)
- RIPK3: involved in, ISS (happens during necroptotic process)

amyloid-beta metabolic process (biological process, GO:0050435)
- MME: involved in, ISS

angiogenesis (biological process, GO:0001525)
- ADGRG1: involved in, ISS
- ANG: involved in, ISS
- VEGFA: involved in, ISS

antibiotic metabolic process (biological process, GO:0016999)
- DPEP1: involved in, ISS

apoptotic cell clearance (biological process, GO:0043277)
- TYRO3: involved in, ISS

apoptotic mitochondrial changes (biological process, GO:0008637)
- BAX: involved in, ISS

apoptotic process (biological process, GO:0006915)
- FADD: involved in, ISS
- PPIA: involved in, ISS

apoptotic signaling pathway (biological process, GO:0097190)
- BAX: involved in, ISS

arachidonate metabolic process (biological process, GO:0019369)
- LOC101125692: involved in, ISS

astrocyte cell migration (biological process, GO:0043615)
- CCL3: involved in, ISS

axon guidance (biological process, GO:0007411)
- PTPRO: involved in, ISS

behavioral fear response (biological process, GO:0001662)
- HTR1A: involved in, ISS

bicarbonate transport (biological process, GO:0015701)
- CFTR: involved in, ISS

bone development (biological process, GO:0060348)
- SULF1: involved in, ISS

bone growth (biological process, GO:0098868)
- LEP: involved in, ISS

bone mineralization (biological process, GO:0030282)
- CLEC3B: involved in, ISS

bradykinin catabolic process (biological process, GO:0010815)
- CTSH: involved in, ISS

brain development (biological process, GO:0007420)
- BGLAP: involved in, ISS
- NDUFS4: involved in, ISS

branching involved in ureteric bud morphogenesis (biological process, GO:0001658)
- SIX1: involved in, ISS

cGMP catabolic process (biological process, GO:0046069)
- PDE2A: involved in, ISS

calcineurin-mediated signaling (biological process, GO:0097720)
- PPP3CB: involved in, ISS

calcium ion transport (biological process, GO:0006816)
- CCL3: involved in, ISS

calcium-mediated signaling (biological process, GO:0019722)
- CCL3: involved in, ISS
- DEFB1: involved in, ISS

cardiac epithelial to mesenchymal transition (biological process, GO:0060317)
- BMP2: involved in, ISS
- TGFB2: involved in, ISS
- TGFBR1: involved in, ISS

cardiac muscle cell proliferation (biological process, GO:0060038)
- TGFB2: involved in, ISS

cardiac muscle thin filament assembly (biological process, GO:0071691)
- NEBL: involved in, ISS

cardioblast differentiation (biological process, GO:0010002)
- TGFB2: involved in, ISS

cardiocyte differentiation (biological process, GO:0035051)
- BMP2: involved in, ISS

cardiolipin acyl-chain remodeling (biological process, GO:0035965)
- TAFAZZIN: involved in, ISS

cardiolipin metabolic process (biological process, GO:0032048)
- TAFAZZIN: involved in, ISS

cartilage condensation (biological process, GO:0001502)
- SULF1: involved in, ISS

cartilage development (biological process, GO:0051216)
- HYAL1: involved in, ISS
- SULF1: involved in, ISS
- HYAL2: involved in, ISS

caudate nucleus development (biological process, GO:0021757)
- FOXP2: involved in, ISS

caveola assembly (biological process, GO:0070836)
- CAV2: involved in, ISS PMID:12633858

caveolin-mediated endocytosis (biological process, GO:0072584)
- G3R3M8: involved in, ISS

cell activation (biological process, GO:0001775)
- G3QPM5: involved in, ISS
- CCL3: involved in, ISS

cell adhesion (biological process, GO:0007155)
- ADGRG1: involved in, ISS
- SULF1: involved in, ISS

cell adhesion molecule production (biological process, GO:0060352)
- PPIA: involved in, ISS

cell migration (biological process, GO:0016477)
- ADGRG1: involved in, ISS
- ENPEP: involved in, ISS
- MRGPRX2: involved in, ISS
- TGFB2: involved in, ISS

cell migration involved in sprouting angiogenesis (biological process, GO:0002042)
- GPLD1: involved in, ISS
- VEGFA: involved in, ISS

cell morphogenesis (biological process, GO:0000902)
- TGFB2: involved in, ISS
- PTPRO: involved in, ISS

cell population proliferation (biological process, GO:0008283)
- ENPEP: involved in, ISS

cell surface receptor protein tyrosine kinase signaling pathway (biological process, GO:0007169)
- AHI1: involved in, ISS

cell surface receptor signaling pathway via JAK-STAT (biological process, GO:0007259)
- STAT1: involved in, ISS

cell-cell adhesion (biological process, GO:0098609)
- CD34: involved in, ISS

cell-cell junction assembly (biological process, GO:0007043)
- FLCN: involved in, ISS
- PKP4: involved in, ISS

cell-cell junction organization (biological process, GO:0045216)
- TGFB3: involved in, ISS
- TGFB1: involved in, ISS
- TGFB2: involved in, ISS

cell-cell signaling (biological process, GO:0007267)
- CCL3: involved in, ISS
- GJB2: involved in, ISS

cellular response to UV-A (biological process, GO:0071492)
- MME: involved in, ISS

cellular response to UV-B (biological process, GO:0071493)
- HYAL1: involved in, ISS
- HYAL2: involved in, ISS
- CRIP1: involved in, ISS
- MME: involved in, ISS

cellular response to alkaloid (biological process, GO:0071312)
- HTR1B: involved in, ISS

cellular response to antibiotic (biological process, GO:0071236)
- CRIP1: involved in, ISS

cellular response to cAMP (biological process, GO:0071320)
- AANAT: involved in, ISS
- CFTR: involved in, ISS

cellular response to cGMP (biological process, GO:0071321)
- PDE2A: involved in, ISS

cellular response to calcium ion (biological process, GO:0071277)
- AKR1C3: involved in, ISS

cellular response to cholesterol (biological process, GO:0071397)
- GPLD1: involved in, ISS
- G3R3M8: involved in, ISS

cellular response to corticosteroid stimulus (biological process, GO:0071384)
- AKR1C3: involved in, ISS

cellular response to cytokine stimulus (biological process, GO:0071345)
- MME: involved in, ISS

cellular response to diacyl bacterial lipopeptide (biological process, GO:0071726)
- TLR2: involved in, ISS

cellular response to exogenous dsRNA (biological process, GO:0071360)
- PQBP1: involved in, ISS

cellular response to fibroblast growth factor stimulus (biological process, GO:0044344)
- HYAL2: involved in, ISS

cellular response to forskolin (biological process, GO:1904322)
- CFTR: involved in, ISS

cellular response to granulocyte macrophage colony-stimulating factor stimulus (biological process, GO:0097011)
- PDE2A: involved in, ISS

cellular response to histamine (biological process, GO:0071420)
- HRH1: involved in, ISS

cellular response to hypoxia (biological process, GO:0071456)
- VEGFA: involved in, ISS

cellular response to insulin stimulus (biological process, GO:0032869)
- GPLD1: involved in, ISS
- BGLAP: involved in, ISS

cellular response to interleukin-1 (biological process, GO:0071347)
- HYAL1: involved in, ISS
- HYAL2: involved in, ISS

cellular response to jasmonic acid stimulus (biological process, GO:0071395)
- AKR1C3: involved in, ISS

cellular response to leptin stimulus (biological process, GO:0044320)
- LEP: involved in, ISS

cellular response to lipopolysaccharide (biological process, GO:0071222)
- LDOC1 (Protein LDOC1): involved in, ISS

cellular response to macrophage colony-stimulating factor stimulus (biological process, GO:0036006)
- PDE2A: involved in, ISS

cellular response to muramyl dipeptide (biological process, GO:0071225)
- LDOC1: involved in, ISS

cellular response to oxidative stress (biological process, GO:0034599)
- PPIA: involved in, ISS
- PPARGC1A: involved in, ISS

cellular response to oxygen levels (biological process, GO:0071453)
- NDUFS2: involved in, ISS

cellular response to pH (biological process, GO:0071467)
- HYAL1: involved in, ISS
- GPLD1: involved in, ISS

cellular response to platelet-derived growth factor stimulus (biological process, GO:0036120)
- HYAL1: involved in, ISS

cellular response to prostaglandin D stimulus (biological process, GO:0071799)
- AKR1C3: involved in, ISS (occurs in epithelial cell of prostate)

cellular response to prostaglandin stimulus (biological process, GO:0071379)
- AKR1C3: involved in, ISS

cellular response to sodium dodecyl sulfate (biological process, GO:0072707)
- ZNF16: involved in, ISS

cellular response to starvation (biological process, GO:0009267)
- FNIP1: involved in, ISS

cellular response to transforming growth factor beta stimulus (biological process, GO:0071560)
- TGFB1: involved in, ISS
- HYAL2: involved in, ISS

cellular response to triacyl bacterial lipopeptide (biological process, GO:0071727)
- TLR2: involved in, ISS

cellular response to triglyceride (biological process, GO:0071401)
- GPLD1: involved in, ISS

cellular response to tumor necrosis factor (biological process, GO:0071356)
- CHI3L1: involved in, ISS

cellular response to type II interferon (biological process, GO:0071346)
- AIF1: involved in, ISS

cellular response to xenobiotic stimulus (biological process, GO:0071466)
- PPM1F: involved in, ISS
- HTR1B: involved in, ISS
- GPLD1: involved in, ISS

central nervous system development (biological process, GO:0007417)
- ALDH5A1: involved in, ISS

ceramide metabolic process (biological process, GO:0006672)
- FUT5: involved in, ISS

cerebral cortex radial glia-guided migration (biological process, GO:0021801)
- ADGRG1: involved in, ISS

chemotaxis (biological process, GO:0006935)
- CCL3: involved in, ISS

chloride transmembrane transport (biological process, GO:1902476)
- CFTR: involved in, ISS

cholesterol efflux (biological process, GO:0033344)
- APOE: involved in, ISS

chondrocyte development (biological process, GO:0002063)
- SULF1: involved in, ISS
- BMPR1B (Serine/threonine-protein kinase receptor): involved in, ISS

chondrocyte differentiation (biological process, GO:0002062)
- TGFB1: involved in, ISS
- GPLD1: involved in, ISS

chylomicron remnant clearance (biological process, GO:0034382)
- APOE: involved in, ISS

cilium assembly (biological process, GO:0060271)
- AHI1: involved in, ISS

circadian rhythm (biological process, GO:0007623)
- AANAT: involved in, ISS

coenzyme A catabolic process (biological process, GO:0015938)
- NUDT7: involved in, ISS

cognition (biological process, GO:0050890)
- BGLAP: involved in, ISS

collagen fibril organization (biological process, GO:0030199)
- TGFB2: involved in, ISS

complement activation, GZMK pathway (biological process, GO:0160257)
- C2: involved in, ISS

complement activation, alternative pathway (biological process, GO:0006957)
- CFB: involved in, ISS

complement activation, classical pathway (biological process, GO:0006958)
- C2: involved in, ISS

complement activation, lectin pathway (biological process, GO:0001867)
- C2: involved in, ISS

complement receptor mediated signaling pathway (biological process, GO:0002430)
- GPLD1: involved in, ISS

creatinine metabolic process (biological process, GO:0046449)
- MME: involved in, ISS

cytoplasmic microtubule organization (biological process, GO:0031122)
- CRIPT: involved in, ISS

cytoskeleton organization (biological process, GO:0007010)
- CCL3: involved in, ISS

daunorubicin metabolic process (biological process, GO:0044597)
- AKR1C3: involved in, ISS

defense response to Gram-negative bacterium (biological process, GO:0050829)
- DEFB1: involved in, ISS
- HMGB2: involved in, ISS
- DEFB118: involved in, ISS

defense response to Gram-positive bacterium (biological process, GO:0050830)
- MYD88: involved in, ISS
- DEFB1: involved in, ISS
- HMGB2: involved in, ISS
- DEFB118: involved in, ISS

defense response to virus (biological process, GO:0051607)
- MYD88: involved in, ISS
- F2RL1: involved in, ISS
- OAS1: involved in, IDA (part of defense response to virus) PMID:30713099
- APOBEC3G: involved in, ISS
- PQBP1: involved in, ISS
- G3QW36: involved in, ISS

detection of hypoxia (biological process, GO:0070483)
- TGFB3: involved in, ISS

detection of lipopolysaccharide (biological process, GO:0032497)
- TLR4: involved in, ISS

determination of digestive tract left/right asymmetry (biological process, GO:0071907)
- MEGF8: involved in, ISS

determination of heart left/right asymmetry (biological process, GO:0061371)
- MEGF8: involved in, ISS

dichotomous subdivision of terminal units involved in lung branching (biological process, GO:0060448)
- CTSH: involved in, ISS

embryonic cranial skeleton morphogenesis (biological process, GO:0048701)
- SIX1: involved in, ISS

embryonic digestive tract development (biological process, GO:0048566)
- TGFB2: involved in, ISS

embryonic heart tube left/right pattern formation (biological process, GO:0060971)
- MEGF8: involved in, ISS

embryonic heart tube morphogenesis (biological process, GO:0003143)
- MEGF8: involved in, ISS

embryonic limb morphogenesis (biological process, GO:0030326)
- MEGF8: involved in, ISS

embryonic skeletal system development (biological process, GO:0048706)
- SULF1: involved in, ISS

embryonic skeletal system morphogenesis (biological process, GO:0048704)
- SIX1: involved in, ISS
- MEGF8: involved in, ISS

endochondral bone morphogenesis (biological process, GO:0060350)
- BMPR1B: involved in, ISS

endoplasmic reticulum organization (biological process, GO:0007029)
- CAV2: involved in, ISS

endothelial cell activation (biological process, GO:0042118)
- PPIA: involved in, ISS
- TGFBR1: involved in, ISS

endothelial cell chemotaxis (biological process, GO:0035767)
- VEGFA: involved in, ISS

endothelial cell proliferation (biological process, GO:0001935)
- CD34: involved in, ISS

energy homeostasis (biological process, GO:0097009)
- FLCN: involved in, ISS
- PPARGC1A: involved in, ISS

entrainment of circadian clock (biological process, GO:0009649)
- CHRM1: involved in, ISS (occurs in pinealocyte)

eosinophil chemotaxis (biological process, GO:0048245)
- CCL3: involved in, ISS

eosinophil degranulation (biological process, GO:0043308)
- CCL3: involved in, ISS

epigenetic regulation of gene expression (biological process, GO:0040029)
- LOC101136093: involved in, ISS

epithelial cell differentiation (biological process, GO:0030855)
- SIX1: involved in, ISS
- TGFB2: acts upstream of, ISS

epithelial to mesenchymal transition (biological process, GO:0001837)
- BMP2: involved in, ISS
- TGFB2: involved in, ISS

epoxygenase P450 pathway (biological process, GO:0019373)
- LOC101125692: involved in, ISS

esophagus smooth muscle contraction (biological process, GO:0014846)
- SULF1: involved in, ISS

establishment of synaptic specificity at neuromuscular junction (biological process, GO:0007529)
- F2R: involved in, ISS

establishment or maintenance of transmembrane electrochemical gradient (biological process, GO:0010248)
- BAX: involved in, ISS

exocytosis (biological process, GO:0006887)
- CCL3: involved in, ISS
- PRSS12: involved in, ISS

exploration behavior (biological process, GO:0035640)
- HTR1A: involved in, ISS

extracellular exosome assembly (biological process, GO:0071971)
- CD34: involved in, ISS

extracellular matrix assembly (biological process, GO:0085029)
- TGFB1: involved in, ISS

extrinsic apoptotic signaling pathway (biological process, GO:0097191)
- TGFB1: involved in, ISS
- TGFB2: involved in, ISS

eye development (biological process, GO:0001654)
- TGFB2: involved in, ISS

face morphogenesis (biological process, GO:0060325)
- TGFB3: involved in, ISS

farnesol catabolic process (biological process, GO:0016488)
- AKR1C3: involved in, ISS

fasciculation of sensory neuron axon (biological process, GO:0097155)
- MEGF8: involved in, ISS (occurs in ophthalmic vein)

forebrain cell migration (biological process, GO:0021885)
- TYRO3: involved in, ISS

gap junction-mediated intercellular transport (biological process, GO:1990349)
- GJB2: involved in, ISS

generation of neurons (biological process, GO:0048699)
- SIX1: involved in, ISS

glial cell migration (biological process, GO:0008347)
- TGFB2: involved in, ISS

glial cell-derived neurotrophic factor receptor signaling pathway (biological process, GO:0035860)
- SULF1: involved in, ISS

gliogenesis (biological process, GO:0042063)
- NDUFS2: involved in, ISS

glomerular filtration (biological process, GO:0003094)
- CD34: involved in, ISS

glomerular parietal epithelial cell differentiation (biological process, GO:0072139)
- G3QPM5: involved in, ISS

glomerulus development (biological process, GO:0032835)
- PTPRO: involved in, ISS

glucose homeostasis (biological process, GO:0042593)
- BGLAP: involved in, ISS

glucose metabolic process (biological process, GO:0006006)
- APOD: involved in, ISS

glyceraldehyde-3-phosphate biosynthetic process (biological process, GO:0046166)
- TPI1: involved in, ISS

glycoprotein biosynthetic process (biological process, GO:0009101)
- FUT2: involved in, ISS
- FUT1: involved in, ISS

glycosaminoglycan catabolic process (biological process, GO:0006027)
- HYAL2: involved in, ISS

glycosphingolipid biosynthetic process (biological process, GO:0006688)
- FUT6: involved in, ISS

granulocyte chemotaxis (biological process, GO:0071621)
- CCL3: involved in, ISS

hair follicle development (biological process, GO:0001942)
- TGFB2: involved in, ISS

heart development (biological process, GO:0007507)
- BMP2: involved in, ISS
- TGFB2: involved in, ISS
- TGFBR1: involved in, ISS

heart induction (biological process, GO:0003129)
- BMP2: involved in, ISS

heart morphogenesis (biological process, GO:0003007)
- TGFB2: involved in, ISS

hematopoietic progenitor cell differentiation (biological process, GO:0002244)
- TGFB1: involved in, ISS

hematopoietic stem cell proliferation (biological process, GO:0071425)
- ANG: involved in, ISS
- CD34: involved in, ISS

hemopoiesis (biological process, GO:0030097)
- FLCN: involved in, ISS
- CD34: involved in, ISS

heparan sulfate proteoglycan metabolic process (biological process, GO:0030201)
- SULF1: involved in, ISS

high-density lipoprotein particle assembly (biological process, GO:0034380)
- APOE: involved in, ISS

homeostasis of number of cells within a tissue (biological process, GO:0048873)
- F2R: involved in, ISS

homocysteine metabolic process (biological process, GO:0050667)
- DPEP1: involved in, ISS

host-mediated suppression of viral transcription (biological process, GO:0043922)
- CCL3: involved in, ISS in interaction with taxon 11676

hyaluronan catabolic process (biological process, GO:0030214)
- HYAL1: involved in, ISS
- TGFB1: involved in, ISS
- HYAL2: involved in, ISS

hyaluronan metabolic process (biological process, GO:0030212)
- HYAL1: involved in, ISS

immature B cell differentiation (biological process, GO:0002327)
- FNIP1: involved in, ISS

immune response-regulating signaling pathway (biological process, GO:0002764)
- CTSH: involved in, ISS

in utero embryonic development (biological process, GO:0001701)
- FLCN: involved in, ISS

inflammatory response (biological process, GO:0006954)
- CHI3L1: involved in, ISS
- HYAL1: involved in, ISS
- CCL3: involved in, ISS
- AIF1: involved in, ISS
- F2R: involved in, ISS

inflammatory response to antigenic stimulus (biological process, GO:0002437)
- HMGB2: involved in, ISS

innate immune response (biological process, GO:0045087)
- DEFB118: involved in, ISS

inner ear development (biological process, GO:0048839)
- SIX1: involved in, ISS

inner ear morphogenesis (biological process, GO:0042472)
- SIX1: involved in, ISS

innervation (biological process, GO:0060384)
- SULF1: involved in, ISS

insulin receptor signaling pathway (biological process, GO:0008286)
- GPLD1: involved in, ISS

intermediate-density lipoprotein particle clearance (biological process, GO:0071831)
- APOE: involved in, ISS

intestinal absorption (biological process, GO:0050892)
- LEP: involved in, ISS

intracellular calcium ion homeostasis (biological process, GO:0006874)
- CCL3: involved in, ISS

intracellular pH elevation (biological process, GO:0051454)
- CFTR: involved in, ISS

intracellular protein localization (biological process, GO:0008104)
- AHI1: involved in, ISS

intracellular signal transduction (biological process, GO:0035556)
- PPM1F: involved in, ISS
- FLCN: involved in, ISS
- TGFBR1: involved in, ISS

intrinsic apoptotic signaling pathway (biological process, GO:0097193)
- BAX: involved in, ISS

intrinsic apoptotic signaling pathway in response to DNA damage (biological process, GO:0008630)
- FNIP2: involved in, ISS
- CRIP1: involved in, ISS
- BAX: involved in, ISS

kidney development (biological process, GO:0001822)
- SULF1: involved in, ISS
- SIX1: involved in, ISS
- MME: involved in, ISS

killing of cells of another organism (biological process, GO:0031640)
- DEFB118: involved in, ISS; involved in, ISS in interaction with taxon 83333

lamellipodium assembly (biological process, GO:0030032)
- PTPRO: involved in, ISS

layer formation in cerebral cortex (biological process, GO:0021819)
- ADGRG1: involved in, ISS

learning or memory (biological process, GO:0007611)
- BGLAP: involved in, ISS

left/right pattern formation (biological process, GO:0060972)
- MEGF8: involved in, ISS (happens during embryo development)

leptin-mediated signaling pathway (biological process, GO:0033210)
- LEP: involved in, ISS

leukocyte chemotaxis (biological process, GO:0030595)
- PPIA: involved in, ISS

leukocyte proliferation (biological process, GO:0070661)
- F2RL1: involved in, ISS

leukotriene B4 catabolic process (biological process, GO:0036101)
- LOC101125692: involved in, ISS

limb joint morphogenesis (biological process, GO:0036022)
- SULF1: involved in, ISS

lipid metabolic process (biological process, GO:0006629)
- APOD: involved in, ISS

lipoprotein biosynthetic process (biological process, GO:0042158)
- APOE: involved in, ISS

long-chain fatty acid metabolic process (biological process, GO:0001676)
- LOC101125692: involved in, ISS

low-density lipoprotein particle receptor catabolic process (biological process, GO:0032802)
- PCSK9: involved in, ISS

lung development (biological process, GO:0030324)
- CHI3L1: involved in, ISS

lung vasculature development (biological process, GO:0060426)
- BMP2: involved in, ISS

lymph node development (biological process, GO:0048535)
- FADD: involved in, ISS
- RIPK3: involved in, ISS

lymphocyte chemotaxis (biological process, GO:0048247)
- CCL3: involved in, ISS

mRNA stabilization (biological process, GO:0048255)
- VIP (Glucagon / GIP / secretin / VIP family domain-containing protein): involved in, ISS

mRNA transcription by RNA polymerase II (biological process, GO:0042789)
- C5AR1: involved in, ISS

macrophage activation (biological process, GO:0042116)
- TLR4: involved in, ISS PMID:10835634

macrophage chemotaxis (biological process, GO:0048246)
- CCL3: involved in, ISS

macrophage differentiation (biological process, GO:0030225)
- VEGFA: involved in, ISS

male meiosis I (biological process, GO:0007141)
- ZSCAN21 (Zinc finger and SCAN domain-containing protein 21): involved in, ISS

male meiotic nuclear division (biological process, GO:0007140)
- ASZ1: involved in, ISS

mast cell activation (biological process, GO:0045576)
- MRGPRX2: involved in, ISS

mast cell degranulation (biological process, GO:0043303)
- MRGPRX2: involved in, ISS

mature conventional dendritic cell differentiation (biological process, GO:0097029)
- F2RL1: involved in, ISS

melanin biosynthetic process (biological process, GO:0042438)
- ASIP: involved in, ISS

melanosome organization (biological process, GO:0032438)
- APOE: involved in, ISS

melatonin biosynthetic process (biological process, GO:0030187)
- AANAT: involved in, ISS

membrane hyperpolarization (biological process, GO:0060081)
- CFTR: involved in, ISS

membrane protein proteolysis (biological process, GO:0033619)
- CTSH: involved in, ISS
- LOC101132797: involved in, ISS

mesangial cell-matrix adhesion (biological process, GO:0035759)
- CD34: involved in, ISS

mesenchymal cell differentiation (biological process, GO:0048762)
- BMP2: involved in, ISS
- TGFBR1: involved in, ISS

mesenchyme migration (biological process, GO:0090131)
- LOC101150071: involved in, ISS
- ACTG2: involved in, ISS
- ACTA2: involved in, ISS

mesonephric tubule formation (biological process, GO:0072172)
- SIX1: involved in, ISS

metanephric mesenchymal cell differentiation (biological process, GO:0072162)
- STAT1: involved in, ISS

metanephric mesenchymal cell proliferation involved in metanephros development (biological process, GO:0072136)
- STAT1: involved in, ISS

metanephric mesenchyme development (biological process, GO:0072075)
- SIX1: involved in, ISS

metanephros development (biological process, GO:0001656)
- CTSH: involved in, ISS
